Urinary tract infection
Homo sapiens, Enrichr library DisGeNET

Set type: genes associated with a disease
Resource: https://www.disgenet.org

Genes (72):
- DSG2 (desmoglein 2)
- VIM2P (vimentin 2, pseudogene)
- NOS2 (nitric oxide synthase 2)
- TLR5 (toll like receptor 5)
- SERPINB2 (serpin family B member 2)
- CYLD (CYLD lysine 63 deubiquitinase)
- HIF1A (hypoxia inducible factor 1 subunit alpha)
- HMX1 (H6 family homeobox 1)
- CSF1R (colony stimulating factor 1 receptor)
- TGFB1 (transforming growth factor beta 1)
- AHSA1 (activator of HSP90 ATPase activity 1)
- CD46 (CD46 molecule)
- CXCL8 (C-X-C motif chemokine ligand 8)
- CXCR1 (C-X-C motif chemokine receptor 1)
- LARS2 (leucyl-tRNA synthetase 2, mitochondrial)
- GRAP2 (GRB2 related adaptor protein 2)
- KLK3 (kallikrein related peptidase 3)
- UMOD (uromodulin)
- IL6 (interleukin 6)
- LTA (lymphotoxin alpha)
- TLR4 (toll like receptor 4)
- SLPI (secretory leukocyte peptidase inhibitor)
- MAPK1 (mitogen-activated protein kinase 1)
- PRF1 (perforin 1)
- EFEMP1 (EGF-like fibulin extracellular matrix protein 1)
- CD55 (CD55 molecule (Cromer blood group))
- CCL2 (C-C motif chemokine ligand 2)
- PTX3 (pentraxin 3)
- SFTPD (surfactant protein D)
- IL24 (interleukin 24)
- POLDIP2 (DNA polymerase delta interacting protein 2)
- NPHS1 (NPHS1 adhesion molecule, nephrin)
- CAMP (cathelicidin antimicrobial peptide)
- CRP (C-reactive protein)
- MBL2 (mannose binding lectin 2)
- CD44 (CD44 molecule (IN blood group))
- MEFV (MEFV innate immunity regulator, pyrin)
- LARS1 (leucyl-tRNA synthetase 1)
- ACE (angiotensin I converting enzyme)
- CCR2 (C-C motif chemokine receptor 2)
- HSPA1B (heat shock protein family A (Hsp70) member 1B)
- PLAU (plasminogen activator, urokinase)
- TREM1 (triggering receptor expressed on myeloid cells 1)
- PLEKHB1 (pleckstrin homology domain containing B1)
- CCL18 (C-C motif chemokine ligand 18)
- POMC (proopiomelanocortin)
- SFTPA2 (surfactant protein A2)
- CUL9 (cullin 9)
- ADM (adrenomedullin)
- NT5C2 (5'-nucleotidase, cytosolic II)
- SFTPA1 (surfactant protein A1)
- LITAF (lipopolysaccharide induced TNF factor)
- TLR2 (toll like receptor 2)
- CRK (CRK proto-oncogene, adaptor protein)
- IRF3 (interferon regulatory factor 3)
- MAPK14 (mitogen-activated protein kinase 14)
- VEGFA (vascular endothelial growth factor A)
- SCT (secretin)
- IL10 (interleukin 10)
- GZMB (granzyme B)
- LCN2 (lipocalin 2)
- CCL5 (C-C motif chemokine ligand 5)
- RNF19A (ring finger protein 19A, RBR E3 ubiquitin protein ligase)
- TNMD (tenomodulin)
- MFT2 (Trichoepithelioma, multiple familial, 2)
- ST11 (suppression of tumorigenicity 11 (pancreas))
- MPL (MPL proto-oncogene, thrombopoietin receptor)
- F5 (coagulation factor V)
- PER2 (period circadian regulator 2)
- EMP1 (epithelial membrane protein 1)
- AIMP2 (aminoacyl tRNA synthetase complex interacting multifunctional protein 2)
- SAT1 (spermidine/spermine N1-acetyltransferase 1)
